regulation of dopaminergic neuron differentiation
Homo sapiens, miEAA, miRPathDB GO Biological process mature

microRNAs (4):
hsa-miR-29a-3p, hsa-miR-96-5p, hsa-miR-182-5p, hsa-miR-744-5p
